Organism: Bos taurus
Source: Gene Ontology annotations
Aspect: molecular function
Evidence codes: IBA biological aspect of ancestor; IEA electronic annotation; ISS sequence or structural similarity

Genes annotated directly (3):
- HAGH: enables, IEA; ISS; IBA
- HAGHL: enables, IEA; IBA
- PNKD (PNKD metallo-beta-lactamase domain containing): enables, IEA

GO term: hydroxyacylglutathione hydrolase activity
Catalysis of the reaction: an S-(2-hydroxyacyl)glutathione + H2O = a 2-hydroxy carboxylate + glutathione + H+.
Identifier: GO:0004416
Parent terms: is a thiolester hydrolase activity
